Term: Leigh disease
Species: Homo sapiens
Database: DISEASES (Jensen lab), knowledge channel; confidence from 1 to 5
Description: A cytochrome-c oxidase deficiency disease characterized by progressive loss of mental and movement abilities. Symptoms usually begin between ages of three months and two years and include loss of appetite, vomiting, irritability and seizure activity.
Identifier: DOID:3652
Synonyms: infantile Leigh disease; infantile necrotizing encephalomyelopathy; infantile subacute necrotizing encephalopathy; juvenile Leigh disease; juvenile subacute necrotizing encephalomyelopathy; juvenile subacute necrotizing encephalopathy
Parent terms: is a cytochrome-c oxidase deficiency disease; is a Pyruvate Metabolism, Inborn Errors; is a Metabolic Brain Diseases, Inborn
Child terms with annotated genes: 3-methylglutaconic aciduria with deafness, encephalopathy, and Leigh-like syndrome (1)

Genes annotated directly (1):
- MRPL39 (mitochondrial ribosomal protein L39): confidence 4, UniProtKB-KW

Genes annotated directly: confidence 5, MedlinePlus | confidence 4, UniProtKB-KW (19):
- COX10 (cytochrome c oxidase assembly factor heme A:farnesyltransferase COX10)
- COX15 (cytochrome c oxidase assembly factor COX15)
- COXFA4 (cytochrome c oxidase associated subunit FA4)
- LRPPRC (leucine rich pentatricopeptide repeat containing)
- MT-ATP6 (mitochondrially encoded ATP synthase 6)
- MT-ND2 (mitochondrially encoded NADH dehydrogenase 2)
- MT-ND3 (mitochondrially encoded NADH dehydrogenase 3)
- MT-ND5 (mitochondrially encoded NADH dehydrogenase 5)
- MT-ND6 (mitochondrially encoded NADH dehydrogenase 6)
- NARS2 (asparaginyl-tRNA synthetase 2, mitochondrial)
- NDUFAF5 (NADH:ubiquinone oxidoreductase complex assembly factor 5)
- NDUFS7 (NADH:ubiquinone oxidoreductase core subunit S7)
- NDUFV1 (NADH:ubiquinone oxidoreductase core subunit V1)
- PDHA1 (pyruvate dehydrogenase E1 subunit alpha 1)
- POLG (DNA polymerase gamma, catalytic subunit)
- SCO2 (synthesis of cytochrome C oxidase 2)
- SDHA (succinate dehydrogenase complex flavoprotein subunit A)
- SURF1 (SURF1 cytochrome c oxidase assembly factor)
- TACO1 (translational activator of cytochrome c oxidase I)

Genes annotated directly: confidence 5, MedlinePlus (57):
- AIFM1 (apoptosis inducing factor mitochondria associated 1)
- BCS1L (BCS1 ubiquinol-cytochrome c reductase complex chaperone)
- BTD (biotinidase)
- DLAT (dihydrolipoamide S-acetyltransferase)
- DLD (dihydrolipoamide dehydrogenase)
- EARS2 (glutamyl-tRNA synthetase 2, mitochondrial)
- ECHS1 (enoyl-CoA hydratase, short chain 1)
- ETHE1 (ETHE1 persulfide dioxygenase)
- FARS2 (phenylalanyl-tRNA synthetase 2, mitochondrial)
- FBXL4 (F-box and leucine rich repeat protein 4)
- FOXRED1 (FAD dependent oxidoreductase domain containing 1)
- GFM1 (G elongation factor mitochondrial 1)
- GFM2 (GTP dependent ribosome recycling factor mitochondrial GFM2)
- GTPBP3 (GTP binding protein 3, mitochondrial)
- HIBCH (3-hydroxyisobutyryl-CoA hydrolase)
- IARS2 (isoleucyl-tRNA synthetase 2, mitochondrial)
- LIAS (lipoic acid synthetase)
- LIPT1 (lipoyltransferase 1)
- MT-CO3 (mitochondrially encoded cytochrome c oxidase III)
- MT-ND1 (mitochondrially encoded NADH dehydrogenase 1)
- MT-ND4 (mitochondrially encoded NADH dehydrogenase 4)
- MT-TI (mitochondrially encoded tRNA isoleucine)
- MT-TK (mitochondrially encoded tRNA lysine)
- MT-TL1 (mitochondrially encoded tRNA leucine 1 (UUA/G))
- MT-TV (mitochondrially encoded tRNA valine)
- MT-TW (mitochondrially encoded tRNA tryptophan)
- MTFMT (mitochondrial methionyl-tRNA formyltransferase)
- NDUFA1 (NADH:ubiquinone oxidoreductase subunit A1)
- NDUFA10 (NADH:ubiquinone oxidoreductase subunit A10)
- NDUFA11 (NADH:ubiquinone oxidoreductase subunit A11)
- NDUFA12 (NADH:ubiquinone oxidoreductase subunit A12)
- NDUFA2 (NADH:ubiquinone oxidoreductase subunit A2)
- NDUFA9 (NADH:ubiquinone oxidoreductase subunit A9)
- NDUFAF2 (NADH:ubiquinone oxidoreductase complex assembly factor 2)
- NDUFAF6 (NADH:ubiquinone oxidoreductase complex assembly factor 6)
- NDUFS1 (NADH:ubiquinone oxidoreductase core subunit S1)
- NDUFS2 (NADH:ubiquinone oxidoreductase core subunit S2)
- NDUFS3 (NADH:ubiquinone oxidoreductase core subunit S3)
- NDUFS4 (NADH:ubiquinone oxidoreductase subunit S4)
- NDUFS8 (NADH:ubiquinone oxidoreductase core subunit S8)
- NDUFV2 (NADH:ubiquinone oxidoreductase core subunit V2)
- PDHB (pyruvate dehydrogenase E1 subunit beta)
- PDHX (pyruvate dehydrogenase complex component X)
- PDSS2 (decaprenyl diphosphate synthase subunit 2)
- PET100 (PET100 cytochrome c oxidase chaperone)
- PNPT1 (polyribonucleotide nucleotidyltransferase 1)
- SDHAF1 (succinate dehydrogenase complex assembly factor 1)
- SERAC1 (serine active site containing 1)
- SLC19A3 (solute carrier family 19 member 3)
- SLC25A19 (solute carrier family 25 member 19)
- SUCLA2 (succinate-CoA ligase ADP-forming subunit beta)
- SUCLG1 (succinate-CoA ligase GDP/ADP-forming subunit alpha)
- TPK1 (thiamin pyrophosphokinase 1)
- TRMU (tRNA mitochondrial 2-thiouridylase)
- TSFM (Ts translation elongation factor, mitochondrial)
- TTC19 (tetratricopeptide repeat domain 19)
- UQCRQ (ubiquinol-cytochrome c reductase complex III subunit VII)
